# N-terminal peptidyl-serine trimethylation

Organism: Bos taurus
Source: Gene Ontology annotations
Aspect: biological process
Evidence codes: ISS sequence or structural similarity

The trimethylation of the N-terminal serine of proteins to form the derivative N,N,N-trimethylserine.

Genes annotated directly (1):
- NTMT1 (N-terminal Xaa-Pro-Lys N-methyltransferase 1): involved in, ISS

Identifier: GO:0035573
Parent terms: is a N-terminal protein amino acid modification
